Phenotype: chemical compound accumulation: increased (sphingosine 1-phosphate)
Species: Saccharomyces cerevisiae S288C
Database: Saccharomyces Genome Database phenotype annotations
Parent terms: is a chemical compound accumulation: increased

Genes whose perturbation gives this phenotype (1):
- DPL1 (sphinganine-1-phosphate aldolase DPL1): null, classical genetics, sphingosine PMID:9334171
